# Schistosomiasis Mansoni

Organism: Rattus norvegicus
Source: Rat Genome Database disease ontology annotations
Evidence codes: IMP mutant phenotype; ISO sequence orthology

Schistosomiasis caused by Schistosoma mansoni. It is endemic in Africa, the Middle East, South America, and the Caribbean and affects mainly the bowel, spleen, and liver.

Genes annotated directly (11):
- Cd40 (CD40 molecule): treatment, ISO PMID:10623823
- Map3k8 (mitogen-activated protein kinase kinase kinase 8): exacerbates, ISO PMID:27487182
- Cd86 (CD86 molecule): ISO PMID:17308795
- Nos2 (nitric oxide synthase 2): ISO from CTD PMID:9673227
- Tlr9 (toll-like receptor 9): ISO from CTD PMID:19797157
- Trem1 (triggering receptor expressed on myeloid cells 1): ISO PMID:21332515
- Ihh (Indian hedgehog signaling molecule): ISO PMID:23121638
- Aldh1a2 (aldehyde dehydrogenase 1 family, member A2): ISO PMID:22927819
- Tslp (thymic stromal lymphopoietin): treatment, ISO PMID:22882457
- Il13 (interleukin 13): treatment, IMP PMID:10903803
- Sod1 (superoxide dismutase 1): ISO from CTD PMID:16564582

Identifier: DOID:9002869
Synonyms: Schistosoma mansoni infection; Schistosoma mansoni infections; schistosoma mansoni infectious disease; SM1
Parent terms: is a intestinal schistosomiasis
